Organism: Homo sapiens
Source: DoRothEA
Confidence scale: A (highest, curated) to E (lowest, predicted from motifs or co-expression)

Confidence C, negative mode of regulation (5):
CCNA2, CD247, DUSP1, FOS, IL2

Confidence C, positive mode of regulation (47):
ARID1A, ARID5B, ATF3, CD86, CMIP, CREB3L2, CREB5, ERN1, ESYT2, FOXP1, FSCN1, GADD45A, GATA2, GPCPD1, HDAC4, HIVEP2, KDM4C, LIMS1, LITAF, LPCAT1, MSI2, NAV2, NFATC1, NR4A2, PDE4A,
PDE4B, PLCL2, PRKCE, PRKCZ, PTMA, PTP4A2, PTPRS, PTPRU, RARA, RREB1, SH2B3, SH3BP5, SLC25A25, SND1, ST7, SUB1, TGIF1, THADA, TRIM69, UBE2H, USP9X, ZDHHC14

Transcription factor: CREM (cAMP responsive element modulator)
